Organism: Homo sapiens
Source: Harmonizome dataset DisGeNET Gene-Disease Associations
Set type: disease
Association: gene-disease associations curated from genetic association studies
Measurement: genetic association by data aggregation from genome-wide association and other genetic association studies

Genes (20):
CCR7 PDGFB PTGS1 CCN2 RGCC PDGFD NPHS2 ALB MYOC PDGFRB FN1 PDGFC SOX4 ACE AGT CCN3 CD2AP FBXO28 THY1 TRAF6

Gene set: Mesangioproliferative Glomerulonephritis
Link: https://www.disgenet.org/browser/0/1/0/C1737225
